Organism: Homo sapiens
Source: Rat Genome Database Pathway Ontology annotations
Evidence codes: IMP mutant phenotype; ISO sequence orthology; TAS traceable author statement

Genes annotated directly (17):
- ADCY6 (adenylate cyclase 6): TAS PMID:18431594; ISO PMID:15579502; ISO PMID:18971210
- AKAP7 (A-kinase anchoring protein 7): TAS PMID:18431594; ISO PMID:15037626
- AQP2 (aquaporin 2): TAS PMID:18431594; ISO PMID:15037626; ISO PMID:15579502; 1 more
- AVP (arginine vasopressin): TAS PMID:14624682; TAS PMID:18431594; ISO PMID:12942143
- AVPR1A (arginine vasopressin receptor 1A): TAS PMID:14624682; ISO PMID:12942143
- AVPR1B (arginine vasopressin receptor 1B): TAS PMID:14624682; ISO PMID:19047484; ISO PMID:7624319
- AVPR2 (arginine vasopressin receptor 2): TAS PMID:14624682; TAS PMID:18431594; ISO PMID:11882591; 1 more
- GNA11 (G protein subunit alpha 11): TAS PMID:14624682
- GNAQ (G protein subunit alpha q): TAS PMID:14624682
- GNAS (GNAS complex locus): TAS PMID:14624682; TAS PMID:18431594; ISO PMID:15579502; 1 more
- MYO5B (myosin VB): TAS PMID:18431594; ISO PMID:17156409
- PDE4D (phosphodiesterase 4D): TAS PMID:18431594
- RAB11A (RAB11A, member RAS oncogene family): TAS PMID:17156409; TAS PMID:18431594
- RAB11FIP2 (RAB11 family interacting protein 2): IMP PMID:17156409; TAS PMID:18431594
- SIPA1 (signal-induced proliferation-associated 1): TAS PMID:18431594
- SNAP23 (synaptosome associated protein 23): TAS PMID:18431594
- VAMP2 (vesicle associated membrane protein 2): TAS PMID:18431594

Further genes annotated to more specific terms (41):
- ADCY2 (adenylate cyclase 2)
- ADCY3 (adenylate cyclase 3)
- ADCY9 (adenylate cyclase 9)
- AQP3 (aquaporin 3 (Gill blood group))
- AQP4 (aquaporin 4)
- ARHGDIA (Rho GDP dissociation inhibitor alpha)
- ARHGDIB (Rho GDP dissociation inhibitor beta)
- CREB1 (cAMP responsive element binding protein 1)
- CREB3 (cAMP responsive element binding protein 3)
- CREB3L1 (cAMP responsive element binding protein 3 like 1)
- CREB3L2 (cAMP responsive element binding protein 3 like 2)
- CREB3L3 (cAMP responsive element binding protein 3 like 3)
- CREB3L4 (cAMP responsive element binding protein 3 like 4)
- CREB5 (cAMP responsive element binding protein 5)
- DCTN1 (dynactin subunit 1)
- DCTN2 (dynactin subunit 2)
- DCTN4 (dynactin subunit 4)
- DCTN5 (dynactin subunit 5)
- DCTN6 (dynactin subunit 6)
- DYNC1H1 (dynein cytoplasmic 1 heavy chain 1)
- DYNC1I1 (dynein cytoplasmic 1 intermediate chain 1)
- DYNC1I2 (dynein cytoplasmic 1 intermediate chain 2)
- DYNC1LI1 (dynein cytoplasmic 1 light intermediate chain 1)
- DYNC1LI2 (dynein cytoplasmic 1 light intermediate chain 2)
- DYNC2H1 (dynein cytoplasmic 2 heavy chain 1)
- DYNC2LI1 (dynein cytoplasmic 2 light intermediate chain 1)
- DYNLL1 (dynein light chain LC8-type 1)
- DYNLL2 (dynein light chain LC8-type 2)
- FSHR (follicle stimulating hormone receptor)
- GNB1 (G protein subunit beta 1)
- GNG12 (G protein subunit gamma 12)
- NSF (N-ethylmaleimide sensitive factor, vesicle fusing ATPase)
- PRKACA (protein kinase cAMP-activated catalytic subunit alpha)
- PRKACB (protein kinase cAMP-activated catalytic subunit beta)
- PRKACG (protein kinase cAMP-activated catalytic subunit gamma)
- PRKX (protein kinase cAMP-dependent X-linked catalytic subunit)
- RAB11B (RAB11B, member RAS oncogene family)
- RAB5A (RAB5A, member RAS oncogene family)
- RAB5B (RAB5B, member RAS oncogene family)
- RAB5C (RAB5C, member RAS oncogene family)
- STX4 (syntaxin 4)

Pathway: vasopressin signaling pathway
The hormone vasopressin plays central roles in cardiovascular and water homeostasis by signaling via two receptor types, G-protein coupled receptors coupling to particular G alpha subunits of heterotrimeric G proteins.
Identifier: PW:0000491
Parent terms: is a peptide and protein hormone signaling pathway; part of cardiovascular system homeostasis pathway
Child terms with annotated genes: vasopressin signaling pathway via receptor type 1 (5); vasopressin signaling pathway via receptor type 2 (54)
